GO term: G protein-coupled adenosine receptor signaling pathway
Species: Macaca mulatta
Database: Gene Ontology annotations
Description: The series of molecular signals generated as a consequence of a receptor binding to extracellular adenosine and transmitting the signal to a heterotrimeric G-protein complex to initiate a change in cell activity.
Identifier: GO:0001973
Synonyms: adenosine receptor signaling pathway, G-protein coupled; adenosine receptor signalling pathway; P1 receptor signaling pathway
Parent terms: is a G protein-coupled purinergic receptor signaling pathway
Aspect: biological process
Evidence codes: IBA biological aspect of ancestor; IEA electronic annotation

Genes annotated directly (1):
- GNAI2 (G protein subunit alpha i2): involved in, IBA

Genes annotated directly: involved in, IEA (6):
ADORA1, ADORA2A, ADORA2B, ADORA3, GPR88, TMIGD3
